Organism: Homo sapiens
Source: Harmonizome dataset HMDB Metabolites of Enzymes
Set type: metabolite
Association: protein-metabolite associations by manual literature curation
Measurement: association by literature curation

Genes (34):
DGAT1, PNLIP, LIPG, CPT1B, PNPLA3, APOE, PNLIPRP2, CES1, MTTP, LIPF, APOC3, LIPE, DGAT2, APOA1, MOGAT1, CEL, PNPLA4, CPT1A, MOGAT2, PNLIPRP1, APOB, CD36, MOGAT3, LIPC, APOA5,
PLB1, LPL, MGLL, SLC27A1, APOA4, P4HB, LIPA, CETP, CPT2

Gene list: TG(14:0/24:1(15Z)/24:1(15Z))
Link: http://www.hmdb.ca/metabolites/HMDB42495
